ZNF708 (zinc finger protein 708)
Homo sapiens, ChEA3 tissue library, upper GI

Content: genes co-expressed with the factor in samples of this tissue

Co-expressed genes (300):
EIF3KP2, RPL5P2, MTCO2P20, DPPA3, RP11-524C21.1, RP3-419C19.2, AC015922.5, RP11-263K19.8, AL590762.7, RP11-685B14.3, NPIPB6, RP11-8L18.2, RP11-170N16.2, CDCA3, LRRTM3, PSMD10P2, ADORA3, CCL8, GAPT, HNRNPA1P14, BRICD5, RPL23AP16, MTRF1LP1, C1GALT1C1L, CHCHD2P3,
RP11-348H3.2, TUBBP9, TYRO3, RP1-140K8.2, APOC4, ZNRF2P2, ZNF561, ZFP1, MTND1P15, RPL5P7, CENPU, DPY19L2P3, RP11-15B17.2, EZH2, RP11-366M4.17, CORT, AC006116.20, CARD9, RPL36AP43, RPS2P35, PCDHB5, CENPS-CORT, AC073900.4, PA2G4P2, KCNA5,
PRSS35, TPTE2P1, ZSCAN9, RP11-463H24.1, ZNF486, CEP76, RP3-522P13.2, CIR1P1, BEND6, GPR63, MTND5P1, MTND2P32, AC111200.2, NDUFAF4, DYRK4, DISP3, USH2A, RPL21P112, TTC31, ZNF428, PANK1, RPL39L, RP11-576C12.1, KIF20A, VSX1,
CCDC68, RHEB, CTC-559E9.13, CACHD1, MMP24, GRM5, FTLP6, COQ5, AC019181.3, GPAT2, RPA2, SGO1, RPL23AP93, RP11-331G2.6, RP11-1029F8.1, TMEM131L, KIF20B, TRIM61, VSTM4, BDNF, RPS19, CEP63, ABC13-48559800H2.1, HLA-DQB2, MCOLN2,
CCT4P2, SKA1, AP000347.4, CSNK1G3, CTC-559E9.6, SRGAP2C, AMD1P3, ICAM4, ZNF603P, GAL3ST1, PPM1B, L3MBTL4, IMPG2, AC129778.2, ARHGAP33, FKBP7, TMC1, DCN, SFR1, ZNF136, AC063976.7, SH2D1B, DNM1, HYLS1, RP11-119F7.3,
TNKS, CEP85, ANKRD13A, SSBP2, CTSC, NEIL3, SPC24, RP11-597G23.1, GTSE1, MZT1, TPK1, LRRC37A7P, RP11-315D16.2, MXD3, ADAM28, HCFC2, SPATA3, HPS4, SCNM1, WDR73, NR2F2, ZNF827, TOP2A, CH17-431G21.1, RPS23P2,
FANCG, TMEM98, NUSAP1, TYMS, DACT3, EEF1B2P6, PLA2G12A, KLF11, KLF2P1, CD209, CDC23, ANKRD36B, SEC31B, CHCHD2P9, MTCP1, CRYAB, CEP120, CNTN4, SAC3D1, CENPE, AC004824.1, AC004824.2, CLEC2B, TMEM78, RP11-552F3.12,
CTD-2583A14.11, H4C3, IRGM, CEP78, H3-3B, MED7, TMPRSS5, LRRC56, B9D1, CYB5D2, CDCA5, RPL18AP7, CDK1, CLSPN, ACSL6, ERLEC1, NR1D2, SLC7A3, ERFE, SYN3, TUBAP2, RPL21P7, CASP16P, EEF1AKMT3, PBK,
LRP5L, CRX, AC087650.1, RP11-561B11.2, GABPB1, MED28, LSM6, MSANTD1, ZNF525, RP11-147I3.1, RP11-48B14.1, RP11-791G16.2, MBL1P, TCF12, ATAD2, TET1, SPATA31A7, MLC1, SHLD2P1, OPRD1, ASTE1, ZNF280D, RPLP1, ZNF214, RPL3P6,
BLMH, RNF2, ZNF625, SDAD1P1, APPBP2, CPED1, HES1, RP11-64K7.1, PIGL, GGNBP1, ATG10, SLC34A2, NMNAT1, ZFHX4, CHI3L1, HOXA7, DOCK8-AS1, TNFSF14, EIF4E, ZNF738, TYW5, ACTR5, TMC7, SLC17A7, TNRC6A,
APOC1, FAM151B, POLR3G, SNAI1, GNG5, SMC4, POTEH, SLIRP-OT1, MRPL10, RP11-25H11.1, ST7L, SLITRK6, STIL, RPS27, PON3, CHD9, ARL17A, CEP152, XKR9, CNEP1R1, RPL31, MTND2P11, LLPAC-136A2.1, RP11-504P24.5, SERPINA12,
LHX9, ADGRV1, EZH1, RP11-395M19.1, FAM133B, FZD1, NUP54, CEP162, CTB-50L17.14, SLC25A33, IBA57, RP11-526D8.11, GRK4, SYNRG, FZD8, LY6G5B, ZMAT4, HNRNPA1P6, C9orf40, PLA2G4D, FGD5, FBXO42, RPL5P28, GRHPR, PMF1
